GO term: inositol-1,3,4,5-tetrakisphosphate 3-phosphatase activity
Species: Drosophila melanogaster
Database: Gene Ontology annotations
Description: Catalysis of the reaction: 1D-myo-inositol 1,3,4,5-tetrakisphosphate + H2O = 1D-myo-inositol 1,4,5-trisphosphate + phosphate.
Identifier: GO:0051717
Parent terms: is a inositol tetrakisphosphate phosphatase activity
Aspect: molecular function
Evidence codes: IEA electronic annotation; ISS sequence or structural similarity

Genes annotated directly (1):
- Pten (Phosphatase and tensin homolog): enables, IEA; ISS
